# desmosome organization (GO:0002934)

Organism: Mus musculus
Source: miEAA, GO Annotations indirect mature

microRNAs (16):
mmu-miR-190a-5p, mmu-miR-199a-5p, mmu-miR-218-5p, mmu-miR-3065-5p, mmu-miR-3067-5p, mmu-miR-329-3p, mmu-miR-340-5p, mmu-miR-34b-5p, mmu-miR-362-3p, mmu-miR-374c-5p, mmu-miR-381-3p, mmu-miR-466q, mmu-miR-490-5p, mmu-miR-539-3p, mmu-miR-692, mmu-miR-9-5p
